Gene set: Renal Caki-1 BTO:0003204 CAKI1 NCI60
Species: Homo sapiens
Database: Enrichr library ProteomicsDB 2020
Set type: proteins with high abundance in a cell line or tissue by mass spectrometry
Resource: https://www.proteomicsdb.org/

Genes (173):
ACLY ADAMTS1 ADAT1 AFAP1L2 AHDC1 AHNAK AKR1B1 AMOTL2 ANK2 ANXA5 ARHGAP29 ARHGAP39 ARMC9 ATP6V1E1 B2M BAG3 BARD1 BCOR CAP2 CAPG CASZ1 CBFA2T2 CCP110 CDKN1A CDR2L
CFL1 CHURC1 CLEC3B CLTC COL4A1 COL4A2 CPEB4 CSPP1 CTSB CTTN CUEDC1 CYRIA DAB2 DAPK3 DNAJC12 DNM1 EIF5A2 EIF6 EPC1 EVI5 FBXO11 FCER1G FCHSD1 FHL2 FILIP1L
FN1 GALK1 GDF15 GNPDA2 GNS GRN GTF2H5 GTF2IRD1 HDGF HNRNPA1 HSBP1 HSPB8 HYI IGF2 IGFBP7 ITGB8 KDM6A KIFC3 LARP6 LATS1 LDHB LMTK2 LOXL2 LUZP1 LYST
MANSC1 MAP1B MBNL2 MED7 METTL2A MZT1 NDEL1 NMT2 NNMT OPTN P3H2 PEA15 PGAM1 PHF12 PLA2G15 PLCB4 PLXNA2 POLI PPM1H PPME1 PPP2R3A PRDX1 PRKAG2 PRSS3 PTPN14
QPRT R3HCC1L RAB11FIP5 RASSF7 RBKS REST RIPK2 RPL10 RPS6KC1 S100A2 SDCBP SENP6 SERPINE1 SETD5 SH3BGRL3 SIK2 SMAD3 SNX14 SNX16 SPIRE1 SQSTM1 SREBF2 SRGAP1 STARD13 STXBP4
SUMO2 SVIL SYNPO TAB2 TAF10 TAGLN2 TANC2 TAX1BP3 TBC1D2 TBX3 TFPI TGFB2 TIMP2 TINAGL1 TMSB10 TMSB4X TNC TNRC18 TNRC6C TOM1L1 TP53BP2 TPCN1 TRERF1 TRIM47 TRIO
TRIP6 TTC21B TUBA4A TUFT1 TWF2 UBAP1 UBE2B UBL4A UCHL1 UFD1 VIM WBP2 WDFY3 WDR45B WIPI1 WWC1 WWTR1 YTHDF3 YWHAB YWHAZ ZBTB2 ZFAND3 ZYX
